phosphatidylinositol phosphate binding
Canis lupus familiaris, Gene Ontology annotations

Binding to phosphatidylinositol phosphate.

Identifier: GO:1901981
Parent terms: is a phospholipid binding
Child terms with annotated genes: phosphatidylinositol-4,5-bisphosphate binding (52); phosphatidylinositol-3,4,5-trisphosphate binding (27); phosphatidylinositol-5-phosphate binding (11); phosphatidylinositol-3-phosphate binding (35); phosphatidylinositol-4-phosphate binding (21); phosphatidylinositol-3,5-bisphosphate binding (21)
Aspect: molecular function
Evidence codes: IBA biological aspect of ancestor; IEA electronic annotation

Genes annotated directly (2):
- HIP1 (huntingtin interacting protein 1): enables, IBA
- HIP1R (huntingtin interacting protein 1 related): enables, IBA

Genes annotated directly: enables, IBA; IEA (7):
DENND1A, DENND1B, LOC119868814, RUBCNL, SNX21, SNX22, SNX24

Genes annotated directly: enables, IEA (16):
A0A8I3MZ70 ANKFY1 ARHGAP32 DENND1C FGD2 GAP43 PHLDA2 PHLDA3 PLCD1 PLEKHN1 RCSD1 RUBCN SNX10 SNX11 SNX20 WASHC2C

Further genes annotated to more specific terms (107):
- A0A8I3M9M7
- A0A8I3MNU4
- A0A8I3NEP4
- A0A8I3S2R9
- ACTN2 (actinin alpha 2)
- ADAP1 (ArfGAP with dual PH domains 1)
- ADAP2 (ArfGAP with dual PH domains 2)
- AMER1 (APC membrane recruitment protein 1)
- AMER2 (APC membrane recruitment protein 2)
- AMER3 (APC membrane recruitment protein 3)
- ARAP1 (ArfGAP with RhoGAP domain, ankyrin repeat and PH domain 1)
- ARAP2 (ArfGAP with RhoGAP domain, ankyrin repeat and PH domain 2)
- ARAP3 (ArfGAP with RhoGAP domain, ankyrin repeat and PH domain 3)
- ARFIP1 (ADP ribosylation factor interacting protein 1)
- ARFIP2 (ADP ribosylation factor interacting protein 2)
- ARHGAP9 (Rho GTPase activating protein 9)
- ARRB1 (arrestin beta 1)
- ARRB2 (arrestin beta 2)
- ATG2A (autophagy related 2A)
- ATG2B (autophagy related 2B)
- ATP13A2 (ATPase cation transporting 13A2)
- AVIL (advillin)
- BBS5 (Bardet-Biedl syndrome 5)
- BTK (Bruton tyrosine kinase)
- CAPG (capping actin protein, gelsolin like)
- CGAS (cyclic GMP-AMP synthase)
- CLVS1 (clavesin 1)
- CLVS2 (clavesin 2)
- CYTH3 (cytohesin 3)
- EXOC1 (exocyst complex component 1)
- EXOC7 (exocyst complex component 7)
- FCHO2 (FCH and mu domain containing endocytic adaptor 2)
- FCHSD1 (FCH and double SH3 domains 1)
- FCHSD2 (FCH and double SH3 domains 2)
- FERMT2 (FERM domain containing kindlin 2)
- FLII (FLII actin remodeling protein)
- FRMPD4 (FERM and PDZ domain containing 4)
- GBF1 (golgi brefeldin A resistant guanine nucleotide exchange factor 1)
- GOLPH3 (golgi phosphoprotein 3)
- GOLPH3L (golgi phosphoprotein 3 like)
- GRAMD2A (GRAM domain containing 2A)
- GSDMA (gasdermin A)
- GSDMC (gasdermin C)
- GSDMD (gasdermin D)
- GSDME (gasdermin E)
- GSN (gelsolin)
- IQGAP1 (IQ motif containing GTPase activating protein 1)
- JPH2 (junctophilin 2)
- KCNJ1 (potassium inwardly rectifying channel subfamily J member 1)
- KCNJ2 (potassium inwardly rectifying channel subfamily J member 2)
- KCNQ1 (potassium voltage-gated channel subfamily Q member 1)
- KRIT1 (KRIT1 ankyrin repeat containing)
- LANCL2 (LanC like glutathione S-transferase 2)
- LDLRAP1 (low density lipoprotein receptor adaptor protein 1)
- MAPKAP1 (MAPK associated protein 1)
- MTSS2 (MTSS I-BAR domain containing 2)
- MYO10 (myosin X)
- MYO1G (myosin IG)
- NCF4 (neutrophil cytosolic factor 4)
- OGT (O-linked N-acetylglucosamine (GlcNAc) transferase)
- OSBP (oxysterol binding protein)
- OSBPL5 (oxysterol binding protein like 5)
- PICALM (phosphatidylinositol binding clathrin assembly protein)
- PIRT (phosphoinositide interacting regulator of transient receptor potential channels)
- PLA2G4E (phospholipase A2 group IVE)
- PLEKHA3 (pleckstrin homology domain containing A3)
- PLEKHA4 (pleckstrin homology domain containing A4)
- PLEKHA5 (pleckstrin homology domain containing A5)
- PLEKHA8 (pleckstrin homology domain containing A8)
- QTRT1 (queuine tRNA-ribosyltransferase catalytic subunit 1)
- RAB35 (RAB35, member RAS oncogene family)
- RACGAP1 (Rac GTPase activating protein 1)
- RAG2 (recombination activating 2)
- RS1 (retinoschisin 1)
- RUFY4 (RUN and FYVE domain containing 4)
- SAP30L (SAP30 like)
- SCIN (scinderin)
- SDCBP2 (syndecan binding protein 2)
- SESTD1 (SEC14 and spectrin domain containing 1)
- SH3PXD2B (SH3 and PX domains 2B)
- SNAP91 (synaptosome associated protein 91)
- SNX12 (sorting nexin 12)
- SNX13 (sorting nexin 13)
- SNX14 (sorting nexin 14)
- SNX18 (sorting nexin 18)
- SNX27 (sorting nexin 27)
- SNX3 (sorting nexin 3)
- SNX4 (sorting nexin 4)
- STXBP6 (syntaxin binding protein 6)
- SVIL (supervillin)
- TECPR1 (tectonin beta-propeller repeat containing 1)
- TPCN1 (two pore segment channel 1)
- TPCN2 (two pore segment channel 2)
- TULP1 (TUB like protein 1)
- TWF2 (twinfilin actin binding protein 2)
- VEPH1 (ventricular zone expressed PH domain containing 1)
- VIL1 (villin 1)
- VILL (villin like)
- VPS36 (vacuolar protein sorting 36 homolog)
- WDR45B (WD repeat domain 45B)
- WIPI1 (WD repeat domain, phosphoinositide interacting 1)
- WIPI2 (WD repeat domain, phosphoinositide interacting 2)
- ZFYVE1 (zinc finger FYVE-type containing 1)
- ZFYVE16 (zinc finger FYVE-type containing 16)
- ZFYVE19 (zinc finger FYVE-type containing 19)
- ZFYVE26 (zinc finger FYVE-type containing 26)
- ZFYVE28 (zinc finger FYVE-type containing 28)
